# endoplasmic reticulum membrane (GO:0005789)

Organism: Gallus gallus
Source: miEAA, GO Annotations indirect mature

microRNAs (1):
gga-miR-16-5p
